# desmosome maintenance

Organism: Mus musculus
Source: Gene Ontology annotations
Aspect: biological process
Evidence codes: IMP mutant phenotype

The maintenance of a desmosome. A desmosome is a patch-like intercellular junctions found in vertebrate tissues, consisting of parallel zones of two cell membranes, separated by an interspace of 25-35 nm, and having dense fibrillar plaques in the subjacent cytoplasm.

Genes annotated directly (3):
- Dsc1 (desmocollin 1): involved in, IMP PMID:11714727
- Dsp (desmoplakin): involved in, IMP PMID:27097650
- Pkp1 (plakophilin 1): involved in, IMP PMID:27033150

Identifier: GO:0002160
Parent terms: is a desmosome organization; is a cell-cell junction maintenance
